Structure: vas deferens precursor
Species: Caenorhabditis elegans
Database: WormBase anatomy annotations
Description: blast cell that divides to become mostly vas deferens cells (and a few seminal vesicle cells).
Identifier: WBbt:0008357
Parent terms: is a blast cell; part of gonadal primordium male

Genes expressed here (1):
- lnkn-1 (Protein linkin): WBPaper00046064
